nuclear ubiquitin ligase complex (GO:0000152)
Drosophila melanogaster, FlyEnrichr library GO Cellular Component 2018

Set type: genes annotated to a Gene Ontology cellular component

Genes (25):
- APC10 (Anaphase Promoting Complex subunit 10)
- APC4 (Anaphase Promoting Complex subunit 4)
- APC7 (Anaphase Promoting Complex subunit 7)
- Cdc23 (Cell division cycle 23)
- Cdc27 (Cell division cycle 27)
- corto (corto)
- dgrn (degringolade)
- fzr (fizzy-related)
- fzy (fizzy)
- ida (imaginal discs arrested)
- l(3)73Ah (lethal (3) 73Ah)
- lmgA (lemming A)
- mr (morula)
- Pc (Polycomb)
- ph-d (polyhomeotic distal)
- ph-p (polyhomeotic proximal)
- Psc (Posterior sex combs)
- Roc1a (Regulator of cullins 1a)
- Roc1b (Regulator of cullins 1b)
- Roc2 (Regulator of cullins 2)
- Sce (Sex combs extra)
- Scm (Sex comb on midleg)
- shtd (shattered)
- Su(z)2 (Suppressor of zeste 2)
- z (zeste)
